# peptidylglycine monooxygenase activity

Organism: Xenopus tropicalis
Source: Gene Ontology annotations
Aspect: molecular function
Evidence codes: IBA biological aspect of ancestor; IEA electronic annotation

Catalysis of the reaction: peptidyl-glycine + ascorbate + O2 = peptidyl(2-hydroxyglycine) + dehydroascorbate + H2O.

Genes annotated directly (1):
- pam (peptidylglycine alpha-amidating monooxygenase): enables, IEA; IBA

Identifier: GO:0004504
Synonyms: peptidylglycine 2-hydroxylase activity
Parent terms: is a oxidoreductase activity, acting on paired donors, with incorporation or reduction of molecular oxygen, reduced ascorbate as one donor, and incorporation of one atom of oxygen
